Organism: Homo sapiens
Source: miEAA, miRPathDB GO Biological process mature

microRNAs (5):
- hsa-miR-1-3p
- hsa-miR-126-3p
- hsa-miR-146a-5p
- hsa-miR-3065-5p
- hsa-miR-9-3p

microRNA set: cellular extravasation
